GO0050772 positive regulation of axonogenesis
Mus musculus, miEAA, miRWalk GO mature

microRNAs (18):
- mmu-let-7b-5p
- mmu-miR-136-5p
- mmu-miR-149-5p
- mmu-miR-15a-5p
- mmu-miR-17-5p
- mmu-miR-181a-5p
- mmu-miR-190a-5p
- mmu-miR-19b-3p
- mmu-miR-223-3p
- mmu-miR-297a-5p
- mmu-miR-301b-3p
- mmu-miR-30e-5p
- mmu-miR-324-3p
- mmu-miR-340-5p
- mmu-miR-34b-5p
- mmu-miR-425-5p
- mmu-miR-541-5p
- mmu-miR-7b-5p
